UGP2
Homo sapiens, miEAA, miRTarBase mature

microRNAs (6):
hsa-miR-218-5p, hsa-miR-15a-5p, hsa-miR-193b-3p, hsa-miR-16-5p, hsa-miR-106b-5p, hsa-miR-32-5p
